ZNF107 (zinc finger protein 107)
Homo sapiens, ChEA3 tissue library, adipose

Content: genes co-expressed with the factor in samples of this tissue

Co-expressed genes (300):
SENP6, SCAF11, ZNF33A, XRN1, N4BP2L2, ZNF441, ELK4, ZBTB44, RESF1, RELCH, MAP3K2, TASOR, ANGEL2, ZDHHC21, PARP8, ZNF655, ZNF736, MIS18BP1, ZNF292, RASA2, CEP162, PIKFYVE, MON2, CCDC186, BCLAF1,
AKAP11, ZC3H11A, MYSM1, ZMYM6, MKLN1, KRIT1, ITSN2, NSD3, ALG10B, AGTPBP1, YTHDC2, ZNF24, RBM26, SMC5, BRWD3, DNAJB14, PKN2, G2E3, ZNF621, NR2C2, LAX1, ATG2B, ZNF680, ZNF224, RIF1,
THUMPD1, ZNF708, CLASP2, CCNT2, MGAT4A, GPR155, KANSL1L, MBTD1, PCF11, PGGT1B, LYST, CLEC2D, BRWD1, CREBRF, ALPK1, CEP120, ATF7IP, ZKSCAN8, DDX6, DENND11, ZNF354C, BLTP1, KDM7A, ZNF507, HECA,
SLK, ARHGAP29, ARPP19, GVINP1, INO80D, ZNF207, CYLD, TMEM161B, DCP2, DPP8, NAA16, BRAF, ZNF136, FRYL, PIAS1, CNTRL, ELF2, BNIP2, VPS13C, NPAT, RORA, ANKRD12, GCC2, INPP4A, HYCC2,
OGA, CTD-2245F17.3, GOLGA4, ST8SIA4, KLF3, ZNF84, DICER1, SENP7, KLRC1, SYNJ1, ARID4A, CEP57, TMEM106B, DENND1B, CD2AP, CNOT6L, VPS13A, DGKE, ABCA5, SETX, ALG13, CEP135, RBAK, SOCS4, RABGAP1L,
ZNF280D, TRIM33, ZBTB34, CCDC66, TBL1XR1, ZNF451, MARCHF6, ABCA10, BTAF1, PDS5A, PRP4K, PPM1A, SMAD4, POLK, ZNF780A, SGK3, ZNF721, ZFC3H1, RNF138, PHC3, OGT, CCDC39, NKTR, USP45, AHCTF1,
STRN, GXYLT1, ATM, ZNF326, PTPN4, ATF7IP2, BTBD8, PIK3C2A, FOXN2, ZNF780B, KLHL24, TENT2, PAG1, RNF180, ZNF776, DDX17, DMTF1, PPP4R3B, PCMTD1, SLC35A3, RB1CC1, B4GALNT2, ZNF41, ZBP1, ARL5A,
KDM4C, MFSD8, CYP2R1, TRMT10B, ZNF75D, ZNF12, RSBN1, ZNF235, MBNL1, PTAR1, PROX2, HIPK3, TRDMT1, ARHGAP15, MDM4, KATNBL1, FHIP2A, DGKH, CEP290, CAPS2, KLHL28, CPSF6, PJA2, PIK3CG, ZNF841,
LATS1, RP11-488L18.4, PCM1, ATF2, DDHD1, ZNF626, RBL2, ZBTB1, ICE1, PPP6R3, REV1, APPL1, PELI2, ZFYVE16, SLC25A40, RCOR3, SAMD8, TRMT13, RBMS3, PAXBP1, DZIP3, TOPBP1, U2SURP, BICRAL, KRR1,
STAG1, MARCHF1, BBIP1, EEA1, DHX36, SPATA13, INPP4B, DNM3, CRYBG3, VCPIP1, RFX3, ZDHHC17, JMJD1C, SF3B1, TEAD1, CHD9, OFD1, ZNF33B, SPAG9, DDX60, KDM3A, PAPOLA, ZNF676, ZNF141, MAPK8,
SLFN12, TPR, ITGA1, SMG1, METTL14, SFPQ, KBTBD2, PRPF40A, EML4, SECISBP2, USP15, CARF, PDE7A, CCDC14, ATAD2B, CTDSPL2, DOP1A, DOCK8, EPS15, PCGF5, BDP1, RMND5A, PFN1P2, SIDT1, PATL2,
LY75, ELF1, KTN1, ZNF148, PARP14, UBR5, PDS5B, RBBP6, RP11-313J2.1, BMPR2, PHF20L1, TCF4, SREK1, TMEM170A, ADAM28, ZNF615, WASHC4, RAB3GAP2, TOGARAM1, SP1, C9orf72, TACC1, TCERG1, MLH3, COL25A1
